Organism: Homo sapiens
Source: Human Protein Atlas

Genes (110):
- ABI2 (abl interactor 2)
- ACKR1 (atypical chemokine receptor 1 (Duffy blood group))
- ADAM15 (ADAM metallopeptidase domain 15)
- ADCY4 (adenylate cyclase 4)
- ADGRF5 (adhesion G protein-coupled receptor F5)
- ADGRL4 (adhesion G protein-coupled receptor L4)
- AFAP1L1 (actin filament associated protein 1 like 1)
- ARAP3 (ArfGAP with RhoGAP domain, ankyrin repeat and PH domain 3)
- ARGLU1 (arginine and glutamate rich 1)
- ARHGAP19 (Rho GTPase activating protein 19)
- ARHGAP23 (Rho GTPase activating protein 23)
- ARHGAP29 (Rho GTPase activating protein 29)
- ARHGEF15 (Rho guanine nucleotide exchange factor 15)
- ATN1 (atrophin 1)
- BRAF (B-Raf proto-oncogene, serine/threonine kinase)
- BRD1 (bromodomain containing 1)
- CCP110 (centriolar coiled-coil protein 110)
- CD34 (CD34 molecule)
- CDH5 (cadherin 5)
- CLEC14A (C-type lectin domain containing 14A)
- CLEC2B (C-type lectin domain family 2 member B)
- CLK3 (CDC like kinase 3)
- CRIP2 (cysteine rich protein 2)
- CRTC2 (CREB regulated transcription coactivator 2)
- CYYR1 (cysteine and tyrosine rich 1)
- DIPK2B (divergent protein kinase domain 2B)
- DUSP6 (dual specificity phosphatase 6)
- ECSCR (endothelial cell surface expressed chemotaxis and apoptosis regulator)
- EGFL7 (EGF like domain multiple 7)
- ERG (ETS transcription factor ERG)
- ESAM (endothelial cell adhesion molecule)
- ETS1 (ETS proto-oncogene 1, transcription factor)
- EXOSC2 (exosome component 2)
- FAM241A (family with sequence similarity 241 member A)
- FBXO42 (F-box protein 42)
- FGD5 (FYVE, RhoGEF and PH domain containing 5)
- FLT4 (fms related receptor tyrosine kinase 4)
- GAS6 (growth arrest specific 6)
- HSPA12B (heat shock protein family A (Hsp70) member 12B)
- HYAL2 (hyaluronidase 2)
- IL3RA (interleukin 3 receptor subunit alpha)
- ITGA1 (integrin subunit alpha 1)
- ITGA7 (integrin subunit alpha 7)
- KMT2E (lysine methyltransferase 2E (inactive))
- KMT5B (lysine methyltransferase 5B)
- LZTS2 (leucine zipper tumor suppressor 2)
- MAML1 (mastermind like transcriptional coactivator 1)
- MAP3K6 (mitogen-activated protein kinase kinase kinase 6)
- MAPK11 (mitogen-activated protein kinase 11)
- MAU2 (MAU2 sister chromatid cohesion factor)
- MCTP1 (multiple C2 and transmembrane domain containing 1)
- MECP2 (methyl-CpG binding protein 2)
- MEF2C (myocyte enhancer factor 2C)
- MGLL (monoglyceride lipase)
- MLLT6 (MLLT6, PHD finger containing)
- MMRN2 (multimerin 2)
- MRGBP (MRG domain binding protein)
- NASP (nuclear autoantigenic sperm protein)
- NOS3 (nitric oxide synthase 3)
- NOTCH4 (notch receptor 4)
- NOVA2 (NOVA alternative splicing regulator 2)
- NPR1 (natriuretic peptide receptor 1)
- NR2C2 (nuclear receptor subfamily 2 group C member 2)
- NRF1 (nuclear respiratory factor 1)
- NRN1 (neuritin 1)
- NUP58 (nucleoporin 58)
- PABIR2 (PABIR family member 2)
- PALM2AKAP2 (PALM2 and AKAP2 fusion)
- PCF11 (PCF11 cleavage and polyadenylation factor subunit)
- PCID2 (PCI domain containing 2)
- PDE1B (phosphodiesterase 1B)
- PECAM1 (platelet and endothelial cell adhesion molecule 1)
- PGS1 (phosphatidylglycerophosphate synthase 1)
- PHF21A (PHD finger protein 21A)
- PXN (paxillin)
- RANBP3 (RAN binding protein 3)
- RASGRF2 (Ras protein specific guanine nucleotide releasing factor 2)
- RBPMS (RNA binding protein, mRNA processing factor)
- RHOJ (ras homolog family member J)
- ROBO4 (roundabout guidance receptor 4)
- S100A13 (S100 calcium binding protein A13)
- S1PR1 (sphingosine-1-phosphate receptor 1)
- SCARF1 (scavenger receptor class F member 1)
- SEMA3F (semaphorin 3F)
- SH2D3C (SH2 domain containing 3C)
- SHANK3 (SH3 and multiple ankyrin repeat domains 3)
- SHE (Src homology 2 domain containing E)
- SHROOM4 (shroom family member 4)
- SMARCC2 (SWI/SNF related BAF chromatin remodeling complex subunit C2)
- SORBS3 (sorbin and SH3 domain containing 3)
- STAT5B (signal transducer and activator of transcription 5B)
- STOM (stomatin)
- TAPT1 (transmembrane anterior posterior transformation 1)
- TCF7L2 (transcription factor 7 like 2)
- TERF2IP (TERF2 interacting protein)
- TEX10 (testis expressed 10)
- TGFBR2 (transforming growth factor beta receptor 2)
- THSD7A (thrombospondin type 1 domain containing 7A)
- TIE1 (tyrosine kinase with immunoglobulin like and EGF like domains 1)
- TMEM255B (transmembrane protein 255B)
- TNPO2 (transportin 2)
- TNS2 (tensin 2)
- TSC22D4 (TSC22 domain family member 4)
- WDR33 (WD repeat domain 33)
- YY1AP1 (YY1 associated protein 1)
- ZBED5 (zinc finger BED-type containing 5)
- ZCCHC8 (zinc finger CCHC-type containing 8)
- ZNF343 (zinc finger protein 343)
- ZNF385D (zinc finger protein 385D)
- ZNF638 (zinc finger protein 638)

Gene class: Pancreas - Endothelial cells (cell type enriched in tissue)
